# outer SZ in ventromedial extrastriate cortex

Organism: Homo sapiens
Source: Harmonizome dataset Allen Brain Atlas Prenatal Human Brain Tissue Gene Expression Profiles
Set type: tissue
Association: gene-tissue associations by differential expression of gene across tissues
Measurement: gene expression by microarray

High expression (843):
LRRC30, ZFP57, LOC440292, PCDHB5, KCND1, IL36RN, OR7D2, FAM171A2, SEPTIN9, C3orf85, ABHD16A, SLC37A4, OSGIN1, C4BPA, ARSH, ITPRIP, LOC286359, KNL1, SLC30A2, SLC27A1, NOSIP, WDR72, NAPSB, CENPI, UBOX5,
PACSIN3, ZNF705A, EIF3G, MIER3, OXLD1, FUT8-AS1, XKR5, CARHSP1, CLDND2, AEN, KRTAP5-3, OR8G1, IFNA16, UTP11, DPF2, DENND11, PLIN5, HMCES, NUP93, PKN3, FAHD2B, IQSEC1, CZIB, LINC02901, RPL13AP6,
FKBPL, GUCD1, IQGAP3, MS4A13, RASGEF1B, TIMELESS, UBE2S, PTX4, SERF2, RPL13AP5, AOC4P, GCDH, PATZ1, INVS, LOC390705, SPOUT1, C20orf181, ZNF384, ZDHHC12, GLA, PLEKHO2, SELENOV, LIX1L, ZBTB7C, BGLAP,
FRMD8, RNASEH2A, PCP2, ZNF81, MPDU1, NPC1, CHST3, TAS2R60, ADSL, RHOT2, SLC10A3, SLC39A4, PPP2R3B, OR7E5P, POM121C, SYNE3, ZGRF1, SAPCD2, BIN3-IT1, FBXL19-AS1, STOM, SEPHS1P4, ABCF1, HES6, C8orf58,
TREML1, PPIE, FAM53B, EP400P1, GSTZ1, OTOS, FOXM1, USP41P, LOC100132644, ELAPOR1, XRCC2, RRM2, TMEM185B, WDFY3-AS2, PNN, BOLA1, DDX39A, LOC100128361, IRF1, PCDHB7, AURKB, NUDT13, LRRC57, PHB1, GP6,
LINC00997, NCAPD3, FEN1, KIF22, C7orf33, MRPL11, AKR7A3, PREX2, CCDC22, SLC1A5, RFC2, EEF1DP3, EEF1AKMT3, APEX2, EXT1, KIF20A, PPIAP26, COL6A2, PSME1, GNPDA1, CENPV, WARS2, HMBS, MAPKAPK3, SRSF2,
E2F2, LOC341378, CD7, VHRT, PPP1CA, MRPL53, TRPT1, TIMM8A, NUP62, PRR14, LRRC8C, LOC643630, SPRR1A, SLC16A1, KLHDC4, IL17A, BTBD17, MAGEA8, RPL10L, SMIM7, CCND2, PEAR1, ATP6V1G3, WASH7P, DEFB135,
ZNF280A, CTSD, ARHGEF39, SLC20A1, SACK1D, CDIP1, CA12, COBL, CPSF4, ACE2, FNTB, CEP83-DT, SRSF9, LOC342541, SFRP5, ZCCHC4, PABIR3, ITPRID1, SSNA1, FHIP2B, ST13P18, TCF19, REC8, ELOVL1, MSH5,
GSTM5, PPP1R35, RCE1, USF1, CWF19L1, ACSBG1, TSEN34, LOC389842, LOC727803, UBE2T, TIFAB, SUFU, NASP, POLR2C, CLSPN, PDP2, GNL1, HNRNPA1P60, CD164L2, AURKA, STX10, DNAJC5G, ZNF286A, RFFL, PPT2,
HAUS4, PMF1, RCOR3, OR2A9P, MYT1, C20orf144, NME4, SLIRP-OT1, ST13P4, HOPX, TBC1D22B, DPEP2, NFRKB, EPHB4, PEF1, ORC2, AKR7L, DMAC2, BUB3, VKORC1, CPNE1, PHYHD1, PRDX1, SAT1, RAB21,
KRTAP13-1, SKP2, SNRPA, COMMD4, LOC81691, SUV39H2, EME1, RELL1, TAB1, CALHM2, LRTM3, RFC5, PAQR8, KIF14, LOC131055, HADH, CENPH, TRAIP, KASH5, ITGB5, CDK6, LSM4, TMEM134, THAP7, PIMREG,
PENK, E2F1, RPS13, SLAMF8, SEPSECS, SHMT2, SLC22A31, HMGB3P27, KXD1, KRT24, DDAH2, TTLL4, VSX1, IYD, TPT1P8, SAA4, CLMB, WDR18, CHCHD2P6, INO80C, EIF2D, DPY19L1, THSD1, SPC24, GDPGP1,
NAT1, C19orf48P, CCDC71, DTYMK, FOXI3, CHKA, SNRPB, SNX1, CD59, MPZL2, ACSS2, TMEM179B, RMI2, GRAP, SERPING1, EIF3K, SAXO4, ZSCAN32, H2AC19, APOBEC2, BRME1, KPNA2, HORMAD2, TEDC2, HM13,
IGSF9, TSPAN11, UROD, SEC22B, SNHG29, NKX3-2, ADH4, SEL1L3, ANAPC11, GLB1, UTRN, ASB16, CCS, FRG2C, LDHB, C19orf53, ST13P2, SIVA1, KIF19, HMGB3P24, MIR924HG, CAPZA3, LSM2, ENTR1, NELFE,
HMGB3P1, GAL3ST4, CTBP2P4, RPL10P1, HOXC5, CLTRN, PPIH, RASD1, RPL10A, CHCHD5, ORC1, TPD52L2, CAPN9, MICA, PLEKHF1, FBLN1, TMEM238, CDK1, SLC35D1, RPL32P3, UPK3A, GSTA2, HNRNPA1, EIF3IP1, GRHPR,
IZUMO2, TRIP13, FBN2, LOC100131482, RNF166, FOXN1, LOC728637, OR4K2, RPL14, PLIN2, SMU1, LINC00029, PCBD2, KRTAP4-3, TBL3, DCDC2B, TACC3, CEBPG, OTOF, ZNF788P, MVB12A, RFT1, LIG1, MRPL9, RGR,
MED11, CPSF3, DEPDC4, EZR, FCGBP, RPP25L, RAD51, RIPOR3, HDAC8, HYI, STOML2, NRG1, SCAMP2, LINC01002, SNHG5, CBX2, LOC284926, EEF1D, STIL, CENPM, TPT1P13, PHOX2A, UGGT1, GINS4, HSPG2,
HINT2, ALDH16A1, SERPINB7, TIMM10, UGDH, HAUS8, MRPL23, LIFR, IRF3, UNC50, ASF1B, PHGR1, FCRL5, SERINC2, CHEK1, PC, PCDHGB1, IDH2, PCDHB2, TOE1, CTBP2P5, ACOX1, PHF19, LOC392352, ZNF394,
LRIT1, CRPPA, NIF3L1, UNC45A, OR51S1, DHTKD1, CYP4B1, HNRNPA1P35, AMOTL2, UBE2CP4, CHRDL1, OR52E2, TXLNA, PABIR2, RPA2, PHLPP1, CAPN5, FANCG, DUSP14, TOR1AIP2, GINS2, EMP2, DUOX2, FANCD2, FOXN4,
URB2, TRMT112P6, MXD3, POLA2, SPAG5, OR2A1, CYP2J2, MPST, SFXN1, TTBK2, ESD, RAD54L, KRTAP10-8, ZNF568, HNRNPA1L2, HNRNPA1P12, RALBP1, RGS20, CCNF, POLG, CCNB1, RNF26, HAUS7, USP27X-DT, UBL7,
LAMA5, BIN3, HASPIN, PPP1R17, ASAH2, KMT5C, TMEM217, PLAGL1, HNRNPA1P33, POLD1, STK17A, ALG1L1P, INCENP, ZNF772, WDR5, DRG2, PSEN1, TPX2, PTGER4P2-CDK2AP2P2, CYS1, DCANP1, RPL13AP17, OARD1, KIF2C, SDCBP,
CRADD, TTPA, PLP2, CDC25B, POLR1H, TTC32, PLAC1, SEMA4B, DDX23, ERCC1, ZNF207, CKAP2L, KCNN4, UHRF1, INSL4, RPL18, CDC45, HMGB3P6, RPE, CDCA4, RPL18AP3, KRTAP19-5, ASPRV1, ZNF582, KRTAP2-4,
ELAVL1, SNAI3, CPT2, ANP32B, LZTS2, BMP1, DHRSX, SLC25A5, RPL3P2, KRTAP1-3, LAS1L, METTL1, EIF3F, DMRTB1, TIPIN, PSMB9, LOC643085, LRRC42, ATP1A1-AS1, MYBL2, RBM12, CDCA2, CENPL, PYY, RAB37,
QSER1, H1-5, PHF23, PSMC3IP, RBM42, ZNF816, PRKAA1, CDC20, CDT1, PINLYP, GALK1, OR2A20P, ZNF239, ARHGEF19, NEIL3, KBTBD2, CHMP3, RACGAP1, GLI1, HELZ2, TRAPPC6A, HMMR, GPR108, MOB1A, HMG20B,
HSH2D, CDK4, TGM2, APBA3, KRTAP27-1, GPR152, MIR9-1HG, RNF144A, LOC100288233, MIGA2, RPL13AP3, CDC25C, BLOC1S5, TROAP, C16orf95, TGFBR1, NIT1, DMC1, RLN3, PPID, RTP4, OIP5, SORBS2, ETHE1, HIF1AN,
PBK, DHX15, PRKX, CENPA, DPPA5, CEACAM20, WSCD1, NR1H3, GATA6, THBS1, POC1A, OR51I2, ADH5, MMP19, MCM7, MYRF, SNRPD2P1, TK1, SORBS3, COL9A2, KIFC1, SEMA4C, NCAPH, CARNS1, NUP37,
CSNK1D, DIRC1, CENPW, TIMM10B, NUBP1, GTSE1, MAGEA1, COG8, MTFR2, CDK5RAP3, CDK2, MRC2, REEP4, PPP1R3G, HCN2, LGALS3, NKX2-3, PRPF19, OR5T2, ACACB, ZNF232, UBE2C, DESI2, NRM, HMGB3P30,
COMT, NECAP2, RHPN1-AS1, UNC5D, CCNA2, SVIL, PAFAH2, RPL30, FBL, LINC01521, HEATR6, TWSG1, TMSB15B, HGF, BUD23, OR2H2, KIF11, MSRB1, DIAPH3, ARAF, NUSAP1, PITX1, TGIF1, UXT, FBXL12,
DNAH3, ZNF560, SHMT1, MCM6, GSTM2P1, NAGA, DYNC2I2, LRRC3B, LRR1, ALYREF, HDAC3, PUS1, CDCA3, ANKRD35, POLR2H, BUB1B, ZNF274, LOC100129492, WDR53, SLC30A1, MCM8, BANP, HSD17B10, RIBC2, DTL,
ZWINT, H2AC8, CFAP58, NUP43, TWNK, E2F8, H3C8, RPL23AP82, FDXACB1, ZNF578, TDP1, AKR7A2, YES1, PGPEP1, DUSP16, RHOJ, NEUROD4, EEF1A1P32, NSMCE2, LINC02913, SPR, RRP7BP, LOC493754, CHAF1B, LMNB1,
PLIN3, DUS3L, LOC440181, CCDC15, H2AB2, ZBTB33, GJC3, WRAP53, EXO1, TTF2, GSTO2, PCNA, SAMM50, SAP30L, MCM2, CNOT12, CCER2, CREB3L4, WDR76, MNMIP1, TOP2A, RPS3, TICRR, ANP32BP1, EEF2K,
PPFIBP2, H3C7, CNEP1R1, RPL8, SLCO4C1, MRM3, H2AC13, LEKR1, RFXANK, MOCOS, MPV17, LMAN2, SLAMF1, PUS7, MCCD1, H3C12, CNOT9, TSEN54, FOLH1B, PDZD11, ACOX2, NDUFA7, ZNF321P, NSMCE1, ZSCAN20,
PTTG2, NXN, RPA3, EMC9, DDB2, DMAC2L, PTTG3P, ANKRD2, SLC7A10, CREB3L1, BMF, AS3MT, SLC43A3, TMPRSS5, ZNF775, THOC6, CDKN3, PMAIP1, SLX1A, H2AC7, EVC2, RPS5, CCND3, P2RX4, SMIM20,
H2AC4, ZNF525, COL7A1, QPCTL, ELP5, VPREB1, ZNF511, ZNF320, MYO1G, RCC2, NDUFA6, ORMDL2, FAM110D, H2AX, STAT5B, CUEDC2, CYP2B6, CFAP47

Low expression (601):
IL1RAPL1 LMLN MEF2A SLC46A3 RHCE PTEN LYST PDXDC2P LOC100132261 BCAT1 RRN3P3 SLC2A11 DIRAS3 USP15 NRG3 TAX1BP1 DIPK1A UBLCP1 DST NPY5R PDK1 DOP1A MYCBP2 BLTP1 TMED8
EFNA5 SCFD1 MYLK4 OGFOD1 KBTBD8 LCE3D EBAG9 RASAL2 RAB22A SYT16 FGF7P6 ZNF391 MOK CLOCK FGF14 ARLN FAM135B CPT1B PRR16 TRIM52 LRRN3 ARHGAP26 DIS3L ANKRA2 ATG16L2
PARP8 EIF2AK2 SLC22A15 MAPDA TTL SRSF12 MDGA2 MYLIP TNFAIP2 ZNF271P ZDHHC11 FLT3 ABCA5 NUCB2 PRKCI NFATC2IP ZC3H12B TMEM117 CDKL2 PURG UNC80 NRXN3 SH3GLB1 FGF7P3 GSTM3
CUL5 CDK14 BMS1P12 AKAP6 C6orf58 AGTPBP1 ZSCAN12 ATP5MC3 KCNA5 GALNT1 TGOLN2 SLC35E3 JAKMIP3 ANKRD45 AMD1 OBI1 SLITRK1 EHD3 GGNBP2 WNK3 CCDC30 BOK DAAM1 PTPRT LOC100190986
STRN3 TBC1D3F CTAG1B TANC2 SCN11A RGMB CPNE8 KLHDC1 TMCC1 MXD1 CCDC178 SGSM1 CYP4A11 RNF32 NORAD RNF175 LOC100294362 TEKT4 ALCAM MYO16 MYH15 PPFIBP1 STXBP5L EPB41L4B MIA2
PREPL GVINP1 LPA ANKRD20A5P AP4S1 CFAP96 ADAM19 PLEKHH2 TMEM64 JARID2 PPM1H KLF8 NBN TARBP1 SOHLH2 TTC3 NECTIN3 P4HA2 KLC3 LRFN5 GPRASP3 ARRDC2 BFSP1 USP44 CACNG7
ARHGAP39 HCG18 FAM169A TLR5 SLC30A10 MAP2K3 PEDS1 PCSK2 ATMIN VN1R1 ATXN1 LOC728485 FBF1 WDR44 TMEM232 CACNB2 KCMF1 SHANK3 NKIRAS1 TRIM2 RASGEF1A GUCY1B1 SLC36A4 RNF128 MAP9
AP3S1 FRAS1 SPATA17 ITIH4 DRC9 PIK3R1 GFOD1 CHMP2B ORM1 TOM1L2 TGFB2 LPCAT4 PCDH7 NPIPB15 CFAP92 CREG1 DACT3 CLIC5 DPP10 LOC389834 ATP13A3 CCDC181 PKIA COX19 CSMD3
FBXO9 BIRC3 IGFBP3 VSTM2A TAOK3 SLC38A7 SPATA2 LYRM7 HSBP1L1 NSD3 UCP3 CSDE1 CFD PLXNA1 CDKL5 WTIP TAGLN RAG1 LOC100128174 ZNF436 MAL2 OCM2 NBEAL1 KCNIP4 KCNB1
EEIG2 LINC00342 ANKRD20A13P TXN CELF6 BAIAP3 C2CD2 EPS15 FBXO2 EPPK1 NRXN1 GPLD1 ZNF618 AKAP11 LOC644189 MAP3K2 ARPC2 CACNA1C SLC8A1 LRRC4 CDH10 NME7 CGN REV3L GRM7
CACNA1G ANKRD20A3P FAM184A STEAP2 PRKAA2 ANKK1 EFCAB5 MARCHF10 REP15 FLJ45248 NR2C1 PCSK5 ADAM8 CIART RPRM GOLGA1 KLHL13 LGALS8 PXK NCOA7 LOC642852 LGMN STX12 CACNA2D2 FBXO25
PLA2G4C PRKCZ RAB3IP VWC2 GRIA4 LOC653513 FAM135A INPP4B GRM1 SLC23A2 SELP ENPP2 LGI4 GAL NPIPB5 MYF6 BCAR4 RAB6D PROX1 NXPH1 TMEM200A CSMD1 UBL3 PIAS2 STK32A
GNPTAB CATSPER2 ZNF215 NAA25 ZNF470 CACNA2D3 ARL6IP5 HNF4A NCDN TMEM74B ATG5 AOPEP TDRD12 FAM161A REG3G USP25 TSC22D3 PCDH9 ARL6 PNMA8A CPNE4 RAB14 EIF3J NDUFA5 ARL3
DNAJB14 RIMS2 CYRIB PERP GRIN2B LGI1 ASIC1 PDIK1L LOC100133920 PTBP3 NECAB1 ARMC2 CYSRT1 PPM1K MYRIP MTMR2 KIRREL3 KRAS RAB11FIP1 GABRA1 SLC25A41 MICU3 SLITRK4 CD8A LOC100129361
GAS7 VDAC1 RCAN2 NPLOC4 TIGD1 ACER3 LINC00304 JAKMIP2 ZNF774 DICER1-AS1 CERT1 ZMYND8 RBP5 AASDHPPT NPIPB8 ERCC6 SSB KCNC2 OLFM3 SIRT5 NAP1L5 HCG4 SLC48A1 TNK2 BICD2
CUL3 RABGGTB C8orf34 MRPL42P5 PTGS2 STRAP GALNT17 CADPS SHC4 LOC400553 CAMK1G DMXL2 UBR4 FERRY3 MYO9A TLCD4 ATP2B3 CCR6 ZFP90 MGRN1 TMEM63B NKAPD1 NME9 PRORSD1P SLC46A1
GFPT2 MCRIP2 SLC30A4 SCN9A LOC100132705 WWP1 DGKI DNAAF4 KIFC3 C1orf52 ANKH AMER1 NTRK2 ARHGEF37 CBX3P2 PDIA2 CLTC NGF ENTPD2 ARMCX5 CHIC1 AKAP1 SGIP1 TPTE2P1 LAMB3
LOC441052 HLA-DRB1 ASNSD1 EPHA6 F8A1 LOC644172 CAPRIN2 MITF PCDH19 ST20 ABCC8 CACNG2 JRKL WIPF2 HNRNPH2 MEG3 LIN7C CFAP53 PDYN CELF4 GNAL LOC100288315 DUSP18 STRADB ODF2L
TRAPPC10 RFK ZC2HC1A GFM2 SMKR1 DCAF6 HELZ PDE4DIP NCEH1 MTSS1 FLJ40712 CRISP2 VLDLR FRY LINC01554 LINC00652 TPK1 SERPINB9P1 HLA-DRB4 SLC4A3 SCAPER KCTD12 MYO5A LGI2 ZFP69
PRRG1 CCDC146 HSD11B1 DZIP3 HSPB9 LZTS3 ZBTB38 STAR YWHAB FAM120A2P SMARCA2 KATNBL1 FBXO44 LILRA3 FUCA1 AVL9 SLC9B2 GPX5 DCAF13P3 DNAI7 IQCJ SLC29A3 SPATA33 HSPC081 TRIO
ME3 SLC2A3P1 MTHFD1L PNPLA8 ABLIM1 FRMPD4 ARPC3 FGF12 SRPRB SYBU RPF2 RFPL3S NT5DC3 EHBP1L1 NLK WWC2 FGD3 VMAC TIPRL TMCC3 SPESP1 DNAJC30 TAC1 CNTN4 SESTD1
SPACA1 RIMBP3 TNMD FBXO16 METTL5 SHISA9 IL1RAP LOC728392 SMIM43 NAV3 ECPAS PPP2R5E DICER1 CPNE5 PPP3CA C3orf80 RTN4 CLCN4 CHST2 SMOC2 USP33 NAP1L3 SCML4 TAF2 FAM133A
BBS12 SCAI HCRTR2 TENT4B BMAL2 PDZD7 ANK3 GASK1A KBTBD7 SEC61A2 CCDC186 RIMS1 MSL1 C6orf136 TMEM150C SLC27A2 NKAIN2 PTPRH MAP7 HAS3 AMPH HPSE HSPA12A KIF3B AGL
FAM78A TSC22D2 DYNC1I1 SIAE C22orf23 ANKRD17 DLL4 PDSS2 PTPN20 RALGPS2 LONRF2 SCG2 PSD3 ST8SIA3 PLCB2 PAXIP1-DT KRT86 ZMYND11 CNTNAP5 OSTM1 GRM8 ATG9B UBE2O SNX30 PRICKLE2
RASEF
